expanded mesangial matrix
Mus musculus, Mouse Genome Informatics, Mammalian Phenotype annotations of single-gene genotypes

increase in the amount of mesangial matrix present in the basement membrane surrounding the glomerular capillaries that also contain the intraglomerular mesangial cells

Identifier: MP:0011353
Synonyms: accumulated mesangial matrix; expanded extracellular mesangial matrix; expanded mesangial extracellular matrix; increase in mesangial matrix; mesangial matrix expansion; thickened mesangial matrix
Parent terms: is a abnormal mesangial matrix morphology

Genes whose perturbation gives this phenotype (45):
- a (nonagouti): A<y>/a PMID:5468422
- Adar (adenosine deaminase, RNA-specific): Adar<em1Stsn>/Adar<tm1Olds> PMID:34343497
- Agt (angiotensinogen): Agt<tm1Ii>/Agt<tm1Ii> PMID:8675666
- Apoe (apolipoprotein E): Apoe<tm1Unc>/Apoe<tm1Unc> PMID:12177238
- B4galt1 (UDP-Gal:betaGlcNAc beta 1,4- galactosyltransferase, polypeptide 1): B4galt1<tm1Yiw>/B4galt1<tm1Yiw> PMID:17255313
- Bcl2 (B cell leukemia/lymphoma 2): Bcl2<tm1Dlo>/Bcl2<tm1Dlo> PMID:9794553
- Bcl2l11 (BCL2 like 11): Bcl2l11<tm1.1Ast>/Bcl2l11<tm1.1Ast> PMID:10576740
- Bsg (basigin): Bsg<tm1Tmu>/Bsg<tm1Tmu> PMID:25891969
- Cd151 (CD151 antigen): Cd151<tm1Nki>/Cd151<tm1Nki> PMID:17015618; Cd151<tm1Lka>/Cd151<tm1Lka> PMID:18787104
- Cd2ap (CD2-associated protein): Cd2ap<tm1Shaw>/Cd2ap<+> PMID:12764198
- Cebpb (CCAAT/enhancer binding protein beta): Cebpb<tm1Vpo>/Cebpb<tm1Vpo> PMID:7744000
- Cfh (complement component factor h): Cfh<tm1Mbo>/Cfh<tm1Mbo> PMID:12091909; Cfh<tm1.1Song>/Cfh<tm1.1Song> PMID:28057640
- Cfi (complement component factor i): Cfi<tm1Mcp>/Cfi<tm1Mcp> PMID:18202746
- Clu (clusterin): Clu<tm1Jakh>/Clu<tm1Jakh> PMID:11865066
- Col18a1 (collagen, type XVIII, alpha 1): Col18a1<tm1Hms>/Col18a1<tm1Hms> PMID:15254016
- Col4a3 (collagen, type IV, alpha 3): Col4a3<tm1Jhm>/Col4a3<tm1Jhm> PMID:8947561; Col4a3<tm1Dec>/Col4a3<tm1Dec> PMID:8956999
- Col4a4 (collagen, type IV, alpha 4): Col4a4<m1Btlr>/Col4a4<m1Btlr> PMID:21196518
- Col4a5 (collagen, type IV, alpha 5): Col4a5<em1Keha>/Y PMID:30582011
- Esr1 (estrogen receptor 1 (alpha)): Esr1<tm1Ksk>/Esr1<tm1Ksk> PMID:17495854
- Fas (Fas cell surface death receptor): Fas<lpr>/Fas<lpr> PMID:17142777; Fas<lpr>/Fas<lpr> PMID:6609979
- Gne (glucosamine (UDP-N-acetyl)-2-epimerase/N-acetylmannosamine kinase): Gne<tm1.1Masn>/Gne<tm1.1Masn> PMID:22253810
- Gprc5a (G protein-coupled receptor, family C, group 5, member A): Gprc5a<em1Jaap>/Gprc5a<em1Jaap> PMID:29636387
- Hprt1 (hypoxanthine phosphoribosyltransferase 1): Hprt1<tm1(Nphs1-CMIP)Dsah>/Hprt1<+> PMID:20484117
- Ins2 (insulin II): Ins2<Akita>/Ins2<Akita> PMID:22297672; Ins2<Akita>/Ins2<+> PMID:22297672
- Itga1 (integrin alpha 1): Itga1<tm1Gdnr>/Itga1<tm1Gdnr> PMID:15277235
- Kirrel1 (kirre like nephrin family adhesion molecule 1): Kirrel1<Gt(VICTR20)20Lex>/Kirrel1<Gt(VICTR20)20Lex> PMID:11416156
- Lcat (lecithin cholesterol acyltransferase): Lcat<tm1Nsa>/Lcat<tm1Nsa> PMID:11278414; Lcat<tm1Hgc>/Lcat<tm1Hgc> PMID:15466392
- Lep (leptin): Lep<ob>/Lep<ob> PMID:20634301
- Lepr (leptin receptor): Lepr<db>/Lepr<db> PMID:16971655; Lepr<db>/Lepr<db> PMID:36863097
- Mafb (MAF bZIP transcription factor B): Mafb<em1Hts>/Mafb<em1Hts> PMID:29779709
- Magi2 (membrane associated guanylate kinase, WW and PDZ domain containing 2): Magi2<tm1Key>/Magi2<tm1Key> PMID:25271328
- Mpv17 (MpV17 mitochondrial inner membrane protein): Mpv17/Mpv17 PMID:10233845
- Myo1e (myosin IE): Myo1e<tm1.1Flv>/Myo1e<tm1.1Flv> PMID:19005011
- Nos3 (nitric oxide synthase 3, endothelial cell): Nos3<tm1Unc>/Nos3<tm1Unc> PMID:19036847
- Nphs1 (nephrosis 1, nephrin): Nphs1<Gt(pT1Betageo)1Ruiz>/Nphs1<Gt(pT1Betageo)1Ruiz> PMID:12039988
- Nphs2 (nephrosis 2, podocin): Nphs2<tm1Antc>/Nphs2<tm1Antc> PMID:14701729; Nphs2<tm2.1Antc>/Nphs2<tm2.1Antc> PMID:18288100
- Os (oligosyndactylism): Os/Os<+> PMID:11733560; Os/Os<+> PMID:8636436
- Pdgfb (platelet derived growth factor subunit B): Pdgfb<tm3.1Cbet>/Pdgfb<tm3.1Cbet> PMID:12897053
- Pik3c2a (phosphatidylinositol-4-phosphate 3-kinase catalytic subunit type 2 alpha): Pik3c2a<Gt(OST288105)Lex>/Pik3c2a<Gt(OST288105)Lex> PMID:20974805
- Sctr (secretin receptor): Sctr<tm1Bkcc>/Sctr<tm1Bkcc> PMID:17283064
- Syk (spleen tyrosine kinase): Syk<tm2.1(ZAP70)Fkfr>/Syk<tm2.1(ZAP70)Fkfr> PMID:22728826
- Tlr7 (toll-like receptor 7): Tlr7<em2Anu>/Tlr7<+> PMID:35477763
- Vegfa (vascular endothelial growth factor A): Vegfa<tm1Pec>/Vegfa<tm1Pec> PMID:12039984
- Was (Wiskott-Aldrich syndrome): Was<tm1Sbs>/Was<tm1Sbs> PMID:22079330
- Wt1 (WT1 transcription factor): Wt1<tm2Hst>/Wt1<+> PMID:10077614; Wt1<tm1Mlh>/Wt1<+> PMID:18040647; Wt1<tm1.1Lahe>/Wt1<+> PMID:19797313
